Factor: MIER2 (MIER family member 2) (part 2 of 2)
Species: Homo sapiens
Database: GTRD 20.06
Method: at least one ChIP-seq meta-cluster of the factor in the promoter, -1000 to +100 bp from the transcription start site

Bound genes, continued:
IPO4, IPPK, IQGAP2, IQSEC1, IQSEC3P3, IRAK4, IRF1, IRF2, IRF2-DT, IRF2BP1, IRF9, IRS1, ISCA1, ISG15, ISL2, ISLR2, ISM1, ITCH, ITFG1, ITGA2B, ITGA3, ITGB4, ITGB5, ITIH1, ITPKA,
IVD, IYD, IZUMO4, JADE1, JADE2, JAK1, JAK3, JAML, JMJD4, JOSD2, JPX, JRK, JUN, JUNB, KANK2, KANSL2, KANSL3, KARS1, KAT6A, KATNA1, KATNIP, KBTBD4, KCNAB2, KCNB1, KCNC1,
KCNC2, KCNC4, KCNH4, KCNH6, KCNIP1-AS1, KCNIP2, KCNJ6, KCNK12, KCNQ1OT1, KCNQ2, KCNS2, KCNT1, KCTD11, KCTD14, KCTD18, KCTD2, KCTD21, KCTD5, KCTD6, KDM1A, KDM1B, KDM2A, KDM3A, KDM3B, KDM8,
KGD4, KHK, KHNYN, KIAA0586, KIAA0753, KIAA0825, KIF16B, KIF22, KIF3B, KIFC1, KIFC3, KLB, KLC1, KLF11, KLF13, KLF16, KLF6, KLF7, KLHDC10, KLHDC3, KLHL2, KLHL20, KLHL21, KLLN, KMT2C,
KMT2E, KNL1, KPNA4, KPNA5, KRABD2, KRABD4, KRI1, KRR1, KRT18, KRT8, KRT86, KRTDAP, L3MBTL1, LACTB2, LACTB2-AS1, LAMP1, LAMTOR3, LAMTOR5, LAMTOR5-AS1, LAP3, LARP1, LAS1L, LASP1, LBHD1, LBX2-AS1,
LCA5L, LCDR, LDAH, LDHA, LDHD, LDLRAD4, LEMD1-DT, LEMD2, LEMD3, LEPR, LEPROT, LHFPL4, LHFPL5, LHX3, LIME1, LIN54, LINC00216, LINC00240, LINC00261, LINC00339, LINC00485, LINC00620, LINC00652, LINC00662, LINC00680,
LINC00853, LINC00869, LINC00886, LINC00937, LINC00957, LINC01022, LINC01101, LINC01255, LINC01275, LINC01409, LINC01465, LINC01494, LINC01511, LINC01547, LINC01586, LINC01607, LINC01635, LINC01767, LINC01775, LINC01820, LINC01843, LINC01962, LINC01990, LINC02028, LINC02093,
LINC02166, LINC02210, LINC02210-CRHR1, LINC02259, LINC02366, LINC02410, LINC02453, LINC02458, LINC02614, LINC02684, LINC02800, LINC02950, LINC03051, LINC03064, LINC03100, LINC03143, LINC03146, LITATS1, LL0XNC01-250H12.3, LMAN1L, LMBR1, LMCD1, LMTK2, LNC-LBCS, LNCATV,
LOC100128362, LOC100128770, LOC100130612, LOC100420879, LOC100422188, LOC100505985, LOC100507250, LOC100507562, LOC100996660, LOC101926907, LOC101927253, LOC101927572, LOC101927702, LOC101927822, LOC101928565, LOC101929566, LOC101929609, LOC102723305, LOC102723324, LOC102723536, LOC102724087, LOC105369728, LOC105370532, LOC105371083, LOC105371773,
LOC105372480, LOC105372705, LOC105372988, LOC105374308, LOC105375992, LOC105377261, LOC105377329, LOC107984851, LOC107986337, LOC124900193, LOC124900322, LOC124900476, LOC124903031, LOC124903567, LOC124903667, LOC124904048, LOC124904154, LOC124904634, LOC124904795, LOC124905134, LOC124907890, LOC124909425, LOC127814295, LONP1, LOXHD1,
LPAR6, LPIN3, LRAT, LRIF1, LRIG1, LRMDA, LRP10, LRP11, LRP12, LRP2BP, LRP3, LRP4, LRRC1, LRRC20, LRRC23, LRRC37A5P, LRRC40, LRRC47, LRRC49, LRRC59, LRRC71, LRRC75B, LRRC8C, LRRIQ1, LSAMP,
LSM10, LSM11, LSM14B, LSM2, LSM4, LSM8, LTA4H, LTBP4, LTO1, LUC7L, LYPLA2, LYRM9, LYSMD1, LYSMD2, LYZ, LZIC, LZTFL1, LZTR1, MAB21L3, MACROD1, MAD2L1BP, MADD-AS1, MAFA, MAG, MAHAC,
MAIP1, MAK16, MALAT1, MAMDC2, MAN1A1, MAN2A1, MAN2A2, MANCR, MANEAL, MAP2, MAP2K2, MAP2K3, MAP3K13, MAP3K4, MAP4K3, MAPK11, MAPK14, MAPK8IP1, MAPK8IP2, MAPK8IP3, MAPKBP1, MAPRE2, MARCHF4, MARCHF8, MARCHF9,
MARF1, MARK4, MASP1, MAST1, MAST4, MASTL, MATCAP1, MATCAP2, MATK, MAZ, MBD4, MBTPS2, MC3R, MC5R, MCAT, MCCC2, MCF2L, MCL1, MCM2, MCM3, MCM3AP, MCM4, MCM6, MCM8, MCM8-AS1,
MCMBP, MCOLN1, MCRIP1, MCRIP2, MCTS1, MCTS2, MCU, MDH1, MDH1B, MDK, MEA1, MECR, MED1, MED12, MED12L, MED15P9, MED17, MED23, MED27, MED31, MED4, MEF2A, MEIS1, MEIS2, MEMO1,
METAP1, METAP1D, METAP2, METTL13, METTL15, METTL18, METTL25, METTL2A, METTL5, METTL9, MEX3D, MFAP1, MFAP3, MFF, MFF-DT, MFNG, MGAT1, MGAT2, MGAT5, MGST3, MHENCR, MIA2, MIA3, MICA, MICB,
MICU2, MID1IP1, MIEN1, MINCR, MINDY1, MINDY2, MINDY2-DT, MINK1, MIR1224, MIR1245B, MIR1302-3, MIR132, MIR153-1, MIR1538, MIR191, MIR193BHG, MIR2113HG, MIR22HG, MIR3165, MIR3178, MIR3180-4, MIR320A, MIR3613, MIR375, MIR3912,
MIR3928, MIR3976HG, MIR4300HG, MIR4421, MIR4437, MIR4470, MIR4519, MIR4672, MIR4727, MIR4754, MIR5091, MIR5093, MIR548H2, MIR549A, MIR5696, MIR5707, MIR5708, MIR584, MIR618, MIR6508, MIR6864, MIR6865, MIR7-3, MIR7-3HG, MIR759,
MIR762HG, MIR7845, MIR9-3HG, MIRLET7I, MIRLET7IHG, MIS18BP1, MITD1, MIX23, MKI67, MKKS, MLH1, MLLT10, MLYCD, MMS22L, MNAT1, MND1, MOB3A, MOGAT3, MORN1, MOSMO, MOSPD3, MOV10L1, MPC1, MPG, MPI,
MPLKIP, MPZL1, MRM3, MROH3P, MRPL1, MRPL12, MRPL15, MRPL16, MRPL19, MRPL28, MRPL30, MRPL34, MRPL35, MRPL38, MRPL39, MRPL40, MRPL44, MRPL46, MRPL48, MRPL50, MRPL51, MRPL54, MRPL58, MRPS10, MRPS15,
MRPS18C, MRPS2, MRPS23, MRPS28, MRPS31, MRPS31P5, MRPS33, MRRF, MSANTD4, MSH3, MSH5, MSH5-SAPCD1, MSRB1, MST1R, MTARC1, MTARC2, MTCO3P47, MTERF1, MTERF4, MTF2, MTFR1, MTG2, MTHFD1L, MTHFD2L, MTHFR,
MTLN, MTMR9, MTOR, MTSS2, MTTP, MUC6, MUL1, MUS81, MVB12A, MXI1, MYBL1, MYBL2, MYC, MYH10, MYLIP, MYO1A, MYO1B, MYO1C, MYO3B-AS1, MYO6, MYO7A, MYO9B, N4BP1, N4BP2L1, NAA20,
NAA38, NAA80, NAB2, NABP2, NANS, NAPEPLD, NAPG, NARF, NARF-AS2, NAT9, NAV2, NBAS, NCAPD2, NCAPH, NCBP2, NCBP2AS2, NCBP3, NCKIPSD, NCOA4, NCOA5LP, NCOA7, NCSTN, NDEL1, NDOR1, NDRG1,
NDUFA12, NDUFAB1, NDUFAF1, NDUFAF3, NDUFAF4, NDUFAF5, NDUFC2, NDUFC2-KCTD14, NDUFS2, NDUFS3, NEAT1, NECAP2, NEDD4, NEFM, NEK9, NELFE, NELL2, NEMF, NEMP1, NENFP3, NEO1, NES, NET1, NEU3, NEUROD4,
NFAT5, NFE2, NFE2L2, NFKB2, NFKBIA, NFKBIL1, NFKBIZ, NHLRC1, NHLRC2, NHSL1, NIBAN3, NIF3L1, NIPA1, NKAIN1, NKAIN4, NKAP, NKAPP1, NKIRAS2, NLRC4, NLRP12, NMBR, NME1, NME1-NME2, NME4, NMNAT1,
NMRAL1, NOC4L, NOL11, NOL4L, NOL7, NOL8, NOL9, NOP10, NOP14, NOP16, NOP53, NORAD, NOS2P4, NOS3, NOSIP, NOTUM, NOXA1, NPDC1, NPM1, NPPA-AS1, NPPB, NPRL3, NPW, NQO1, NQO1-DT,
NQO2, NQO2-AS1, NR0B2, NR2E1, NR2F1, NR2F1-AS1, NR2F2-AS1, NR2F6, NR4A1, NR6A1, NRL, NRP1, NRSN2, NRSN2-AS1, NRXN1, NRXN1-DT, NSG2, NSL1, NSMF, NSUN5, NT5DC4, NTAN1, NUB1, NUBP1, NUCLEOLIN,
NUDT13, NUDT3, NUDT5, NUDT7, NUDT9, NUF2, NUP107, NUP153, NUP37, NUP42, NUP43, NUP54, NUP62, NUP98, NUS1, NUTF2, NUTM1, NXN, NXPH1, NYAP2, OAS3, OBSCN-AS1, ODC1, OGDHL, OGT,
OLFM1, OLFM3, OMA1, ONECUT1, OPRM1, OR1AB1P, OR2AT2P, ORM1, ORMDL1, OS9, OSBP2, OSBPL10, OSBPL3, OSBPL7, OSCP1, OSGIN1, OSMR, OTOA, OTUD6B, OTUD6B-AS1, OTUD7A, OTUD7B, OXA1L, OXA1L-DT, OXNAD1,
OXR1, P2RX6, P3H2, P3H2-AS1, P4HA1, PABPN1, PACRG, PACRG-AS1, PACSIN2, PACSIN3, PAFAH2, PAIP2, PAK2, PALB2, PAN2, PANK1, PAOX, PAQR4, PARD6A, PARG, PARL, PARM1, PARP12, PARP2, PARPBP,
PAWR, PAXBP1, PAXBP1-AS1, PAXIP1, PAXIP1-DT, PBK, PBX1, PC, PCBD2, PCBP2, PCCB, PCDH1, PCDH9, PCDHB2, PCDHB9, PCDHGB1, PCF11, PCGF3-AS1, PCID2, PCK1, PCLAF, PCLO, PCMTD2, PCSK1, PCSK1N,
PCSK2, PDCD6, PDE4C, PDE4DIPP6, PDE6D, PDGFB, PDGFC, PDHB, PDIA5, PDK1, PDK2, PDLIM1, PDRG1, PDSS1, PDSS2, PDXDC1, PDXDC2P, PDXDC2P-NPIPB14P, PDXK, PDZD7, PDZD9, PEBP1, PECR, PELATON, PENK-AS1,
PER2, PEX1, PEX3, PEX5L, PFDN4, PFDN5, PFKFB1, PFKFB4, PFN2, PGAP2, PGAP4, PGBD5, PGGT1B, PGK1, PGLS, PGLS-DT, PGP, PGRMC2, PHACTR2, PHACTR4, PHB1, PHF1, PHF7, PHOSPHO1, PHPT1,
PHRF1, PHYH, PHYHIPL, PI4K2A, PIDD1, PIERCE1, PIF1, PIGB, PIGBOS1, PIGC, PIGL, PIK3IP1, PIK3R1, PIK3R3, PIK3R5, PIKFYVE, PIM1, PINX1, PIP4K2B, PIP4K2C, PIP5K1A, PIP5K1B, PIPOX, PITPNM1, PITRM1,
PKD1P6, PKD2, PKLR, PKMYT1, PKN2, PKP4, PLA2G4C, PLA2G4D, PLBD2, PLCXD2, PLEC, PLEKHA6, PLEKHA7, PLEKHA8, PLEKHF2, PLEKHG5, PLEKHM3, PLG, PLGRKT, PLOD1, PLPP5, PLPP6, PLPPR1, PLSCR1, PLXDC1,
PLXNB1, PMS1, PNPLA8, PNPT1, PNRC2, POC1B-GALNT4, POFUT3, POGK, POGLUT1, POLA2, POLDIP3, POLG, POLG-DT, POLI, POLR1A, POLR2C, POLR2I, POLR2J, POLR3D, POLR3E, POM121L2, POR, POT1, POTEF, POU2F1,
POU2F2, PPA2, PPARD, PPCDC, PPEF1, PPFIA2, PPFIA3, PPHLN1, PPIA, PPIH, PPIL2, PPIL3, PPIL6, PPM1A, PPM1E, PPM1G, PPM1H, PPM1N, PPME1, PPP1CB, PPP1CC, PPP1R21, PPP1R3C, PPP1R3E, PPP1R8,
PPP1R9B, PPP2CB, PPP2R1B, PPP2R3B, PPP2R5A, PPP2R5C, PPP4R3B, PPP4R3B-DT, PPP6R1, PPP6R3, PPRC1, PRDM10, PRDM10-DT, PRDM4, PRDX1, PREP, PRIM2, PRKAB2, PRKAG1, PRKCE, PRKCH, PRKDC, PRKN, PRLHR, PRLR,
PRMT1, PRMT2IP, PRMT5, PRMT5-DT, PRMT7, PRND, PRO1804, PRODH2, PRORSD1P, PRPF18, PRPF6, PRR18, PRRC1, PRRC2C, PRRG2, PRRT1B, PRRT3-AS1, PRSS27, PRTG, PRUNE2, PSCA, PSD, PSEN1, PSEN2, PSMA3-AS1,
PSMB9, PSMC1, PSMC4, PSMD12, PSMD6, PSMD7, PSMD7-DT, PSMD9, PSMF1, PSMG4, PSORS1C1, PSPH, PSTK, PTCD1, PTCD3, PTEN, PTK2, PTK2B, PTK7, PTP4A2, PTPN12, PTPN18, PTPRG-AS1, PTPRK, PTPRN,
PTPRN2, PTPRS, PUM2, PURA, PUS3, PUS7L, PYCR1, PYGL, PYURF, QTRT1, R3HCC1, R3HDML-AS1, RAB11FIP5, RAB14, RAB1A, RAB27A, RAB2B, RAB37, RAB39A, RAB3C, RAB3IL1, RAB43, RAB5IF, RAB7A, RABGAP1L,
RABGAP1L-DT, RABGEF1, RABGGTA, RABGGTB, RABL3, RACK1, RAD1, RAD54B, RAD54L, RAD9A, RAF1, RAG1, RALGAPA1, RALGAPA1P1, RALGDS, RALY, RAMP1, RAMP2, RAMP2-AS1, RANBP2, RANBP3, RANBP3-DT, RANBP6, RAP1GAP, RAP1GDS1,
RARA, RARS1, RASGRF1, RASGRF2, RASL10B, RASL11A, RASSF1, RASSF1-AS1, RASSF4, RBBP5, RBBP6, RBBP9, RBFOX2, RBKS, RBM12B, RBM12B-DT, RBM15, RBM15-AS1, RBM17, RBM18, RBM23, RBM26, RBM26-AS1, RBM28, RBM45,
RBM48, RBM4B, RBMXL1, RBP4, RBPJ, RBSN, RCAN1, RCL1, RCOR1, RECQL, REEP3, RER1, RERGL, RESP18, RETREG3, REV1, REV3L, REX1BD, REXO2, RFC1, RFC3, RFC4, RFFL, RFX1, RGMB,
RGN, RGR, RGS14, RGS3, RGS5, RGS7, RHBDD3, RHBDF1, RHOB, RHOG, RHOJ, RIC8A, RIC8B, RICTOR, RIF1, RILP, RIMKLA, RIN1, RLF, RMDN2, RMI2, RMP24, RMRP, RN7SKP92, RN7SL2,
RN7SL3, RN7SL346P, RN7SL521P, RN7SL525P, RN7SL621P, RN7SL688P, RN7SL736P, RNA5SP283, RNA5SP400, RNA5SP477, RNA5SP60, RNASE11, RNASE4, RNASEH1, RNASEH1-DT, RND3, RNF11, RNF130, RNF14, RNF144B, RNF149, RNF168, RNF169, RNF185, RNF19B,
RNF2, RNF20, RNF207, RNF213, RNF215, RNF216P1, RNF4, RNF43, RNF44, RNF7, RNH1, RNU1-1, RNU1-38P, RNU11, RNU12, RNU2-2, RNU2-63P, RNU4-1, RNU4-2, RNU4ATAC, RNU5A-1, RNU5B-1, RNU5D-1, RNU5E-1, RNU6-1276P,
RNU6-2, RNU6-323P, RNU6-433P, RNU6-563P, RNU6-599P, RNU6-7, RNU6-728P, RNU6-8, RNU6-927P, RNU7-1, RNU7-160P, RNU7-27P, RNVU1-14, RNVU1-15, RNVU1-19, RNVU1-27, RNVU1-28, RNVU1-3, RNVU1-6, RNY1, RNY4P10, RO60, ROR1, RP9, RPA3,
RPE, RPF1, RPF2, RPGRIP1L, RPH3A, RPH3AL, RPL10A, RPL11, RPL13P5, RPL18A, RPL21P25, RPL21P43, RPL23, RPL23AP21, RPL24, RPL27, RPL27A, RPL28, RPL31, RPL36AL, RPL37, RPL38, RPL41, RPL6, RPL7P3,
RPLP0P2, RPP21, RPPH1, RPRD1B, RPS10, RPS10-NUDT3, RPS15, RPS16, RPS17, RPS18, RPS20, RPS20P28, RPS26, RPS29P25, RPS3A, RPS5, RPS6, RPS6KC1, RPS7, RPS8, RPSAP31, RPTOR, RRAS, RRBP1, RREB1,
RRM1, RRM2, RRP15, RSL24D1, RSRC1, RTBDN, RTEL1, RTKN, RTL10, RTN4, RTTN, RUNDC3A, RUSC2, RWDD1, RWDD2B, RXFP3, RXRB, S100A10, S100A11, S100PBP, SAAL1, SACK1D, SALL1, SAMD3, SAMD4B,
SAMD8, SAR1A, SAR1B, SASH1, SAXO5, SAYSD1, SC5D, SCAF1, SCAMP1, SCAMP1-AS1, SCAMP5, SCAND1, SCAND3, SCAND3-AS1, SCAP, SCAPER, SCARB1, SCARNA16, SCARNA18B, SCARNA2, SCAT1, SCD, SCFD1, SCG2, SCG3,
SCG5, SCGB2A2, SCGN, SCIRT, SCN1A, SCN2A, SCN4B, SCNN1D, SCNN1G, SCP2, SCRIB, SCRT1, SCTR-AS1, SDAD1, SDC2, SDC4, SDCCAG8, SDF4, SDHAF2, SDHAF3, SEC13, SEC14L1, SEC14L5, SEC16A, SEC22B,
SEC23A, SEC23IP, SEC24A, SEC61A2, SECISBP2L, SEH1L, SELENOH, SELENOP, SELL, SEM1, SEMA3B, SEMA4C, SEMA6A, SENP6, SEPTIN10, SEPTIN11, SEPTIN7P13, SEPTIN8, SEPTIN9, SERGEF, SERINC4, SERINC5, SERPINA1, SERPINA10, SERPINA11,
SERPINB9, SERPIND1, SETD2, SETD5, SETD9, SETX, SEZ6, SEZ6L2, SF3A3, SF3B2, SF3B6, SFI1, SFT2D3, SFXN5, SGO2, SGSM1, SGTA, SH2B1, SH2D2A, SH2D6, SH3BGR, SH3D19, SH3GL1, SH3KBP1, SH3TC2,
SH3TC2-DT, SH3YL1, SHANK2, SHC2, SHLD2, SIGIRR, SIK2, SIKE1, SIPA1L3, SIRT5, SIRT6, SKIC2, SKOR1, SLAIN2, SLBP, SLC12A1, SLC12A2, SLC12A2-DT, SLC12A5-AS1, SLC13A3, SLC14A2, SLC15A4, SLC16A3, SLC16A5, SLC17A2,
SLC17A6, SLC17A9, SLC20A2, SLC22A11, SLC22A16, SLC24A1, SLC25A10, SLC25A12, SLC25A13, SLC25A18, SLC25A25, SLC25A30, SLC25A35, SLC25A36, SLC25A42, SLC25A45, SLC26A6, SLC27A4, SLC27A5, SLC29A3, SLC2A8, SLC33A1, SLC35A3, SLC35B1, SLC35B2,
SLC35F1, SLC35F2, SLC35H1, SLC36A1, SLC37A4, SLC38A11, SLC38A12, SLC38A2, SLC38A6, SLC39A11, SLC39A3, SLC39A8, SLC41A3, SLC44A1, SLC45A4, SLC4A2, SLC50A1, SLC51B, SLC5A9, SLC7A11, SLC7A6OS, SLC8A2, SLC9A1, SLC9A5, SLCO2A1,
SLCO4A1, SLCO4A1-AS1, SLCO4C1, SLF1, SLIRP, SLK, SLX4IP, SLX9, SMAD3-AS1, SMAD4, SMAD6, SMAD7, SMARCAL1, SMARCC2, SMARCD1, SMARCD2, SMC3, SMDT1, SMG1P1, SMG1P3, SMG6, SMG7, SMG7-AS1, SMG8, SMIM12,
SMIM13, SMIM19, SMIM2-AS1, SMIM26, SMIM29, SMOX, SMPD1, SMPD2, SMPD3, SNAI1, SNAP25-AS1, SNAP47, SNAPC4, SNF8, SNHG11, SNHG16, SNHG17, SNHG20, SNHG21, SNHG5, SNHG7, SNORA13, SNORA21, SNORC, SNORD118,
SNORD12B, SNORD13, SNORD45C, SNORD46, SNORD50B, SNORD54, SNORD55, SNORD84, SNORD95, SNRNP27, SNRPB, SNRPB2, SNRPD3, SNRPE, SNTG1, SNX1, SNX10, SNX10-AS1, SNX17, SNX27, SNX3, SNX30, SNX30-DT, SOCS2, SOCS3,
SOCS5, SOCS7, SOD2, SOS1, SOWAHC, SOX12, SOX13, SOX5, SOX9, SOX9-AS1, SP3, SPATA20, SPATA33, SPATA41, SPEF2, SPHK1, SPICP4, SPIRE2, SPMIP6, SPOCD1, SPON2, SPOUT1, SPPL2A, SPR, SPRED2,
SPRYD4, SPTBN4, SRARP, SRC, SRCIN1, SRFBP1, SRGAP1, SRGAP3, SRP19, SRP68, SRP72P2, SRP9, SRRM2, SRRM3, SRSF11, SRSF4, SRSF5, SS18L2, SSBP1, SSNA1, SSR1, SSR4, SSTR5, SSTR5-AS1, SSU72,
SSU72-AS1, SSUH2, ST3GAL1, ST3GAL2, ST3GAL5, ST6GAL1, ST6GALNAC6, STAM2, STARD9, STAT1, STAT3, STAT4-AS1, STAT5B, STAT6, STAU1, STEAP1, STEAP3, STIM2, STIM2-AS1, STK11IP, STK17A, STK25, STK3, STK35, STK40,
STMN3, STMP1, STOM, STUM, STX10, STX3, STX5-DT, STX8, STXBP3, STXBP5L, STYX, SUB1, SUDS3, SUGCT, SULF2, SUN2, SUN3, SUPT3H, SUPT5H, SUSD2, SUV39H2, SVBP, SVIP, SVOP, SWI5,
SYCE3, SYF2, SYMPK, SYN1, SYNCRIP, SYNDIG1L, SYNJ1, SYNRG, SYP, SYPL1, SYT14, SYT4, SYT5, SYT7, TAB3, TACC1, TACC3, TACO1, TAF1B, TAF1C, TAF3, TAF4, TAF5, TAF7, TAFA2,
TAMM41, TAOK1, TAOK2, TAP1, TAP2, TARBP2, TARS2, TAS1R1, TASOR, TASOR2, TATDN3, TBC1D13, TBC1D16, TBC1D19, TBC1D31, TBC1D4, TBC1D8-AS1, TBCB, TBCCD1, TBCD, TBL1X, TBPL1, TBX15, TBX3, TBX6,
TCEA1, TCEANC2, TCERG1, TCF12, TCF7L2, TCHP, TCIRG1, TDRD10, TDRD7, TEAD4, TEC, TECPR2, TEDC2, TENT4A, TES, TFAM, TFEB, TFIP11, TFIP11-DT, TFPI, TFR2, TFRC, TGFA, TGFB1, TGFBI,
TGFBR2, TGIF1, TGM4, THADA, THAP1, THAP10, THAP5, THEM4, THOC3, THUMPD3, TIGD1, TIGD3, TIGD6, TIMM10, TIMM23B, TIMM29, TIMM9, TIMMDC1, TINAG, TIPARP, TIPRL, TJP2, TK1, TKT, TLCD3B,
TLE1, TLE1-DT, TM7SF2, TMBIM6, TMC7, TMCC1, TMCC2, TMED3, TMEM101, TMEM106B, TMEM120A, TMEM123, TMEM123-DT, TMEM129, TMEM131L, TMEM134, TMEM145, TMEM147, TMEM147-AS1, TMEM14B, TMEM14B-DT, TMEM167B, TMEM167B-DT, TMEM168, TMEM169,
TMEM175, TMEM178B, TMEM179, TMEM181, TMEM186, TMEM192, TMEM196, TMEM198, TMEM200A, TMEM203, TMEM208, TMEM209, TMEM214, TMEM222, TMEM230, TMEM238, TMEM242, TMEM250, TMEM254, TMEM259, TMEM268, TMEM39A, TMEM39B, TMEM41A, TMEM41B,
TMEM44, TMEM45B, TMEM50A, TMEM59, TMEM69, TMEM86B, TMEM91, TMEM97, TMEM98, TMPRSS6, TMTC1, TMTC2, TMX3, TNFAIP1, TNFRSF1A, TNFRSF21, TNIP2, TNKS2, TNKS2-DT, TNNT1, TNPO1, TNRC6B, TNRC6C, TNRC6C-AS1, TNS2,
TNS3, TOB2, TOLLIP, TOMM22, TOMM6, TOP3B, TOPBP1, TOR1A, TOR1AIP1, TOR1B, TOR2A, TOX4, TP53TG1, TPD52L1, TPH2, TPK1, TPMT, TPRA1, TPRKB, TPRN, TPST1, TRAF3IP2-AS1, TRAF4, TRAF6, TRAK2,
TRAM1, TRAPPC10, TRAPPC3, TRAPPC5, TRAPPC6B, TRAPPC9, TRAV2, TRBV8-1, TRDV3, TREML1, TREX1, TRGV7, TRIB1, TRIM13, TRIM15, TRIM27, TRIM28, TRIM33, TRIM35, TRIM36, TRIM4, TRIM44, TRIM47, TRIM50, TRIM52,
TRIM67, TRIM69, TRIM9, TRIOBP, TRIP10, TRIP4, TRMO, TRMT10C, TRMT11, TRMT5, TRMT6, TRMT61B, TRMU, TRPC7, TRPM3, TRPM6, TSEN2, TSEN54, TSFM, TSLIG3B, TSNAX, TSNAX-DISC1, TSNAX-DT, TSPAN19, TSSC4,
TTC1, TTC13, TTC17, TTC19, TTC21A, TTC21B, TTC3, TTC32, TTC39C, TTC4, TTC5, TTC9B, TTC9C, TTI1, TTI2, TTLL11, TTLL12, TTLL13, TTLL4, TTPAL, TUBA1B, TUBA3FP, TUBA4A, TUBB2BP1, TUBB6,
TUBGCP3, TUFT1, TUT1, TXLNG, TXNDC12, TXNRD1, TYSND1, TYW3, TYW5, U2SURP, U2SURP-AS1, U8, UBA52, UBA6, UBA6-DT, UBAC1, UBASH3B, UBB, UBC, UBE2A, UBE2E3, UBE2J1, UBE2M, UBE2N, UBE2Q1,
UBE2V1, UBE2V1P4, UBE2Z, UBE3A, UBE3D, UBE4A, UBL5, UBL7, UBL7-DT, UBOX5, UBR5, UBXN2A, UBXN6, UCHL3, UCHL5, UCN, UCN2, UCP2, UGGT1, UGP2, UGT2A3, UGT2B10, UGT2B7, UMAD1, UNC13A,
UNC45A, UNC80, UPF3A, UQCC1, UQCC3, UQCC4, UQCR10, UQCRC1, UQCRC2, UQCRQ, URI1, USF1, USF2, USP19, USP27X, USP27X-DT, USP3, USP30, USP32, USP34, USP34-DT, USP35, USP40, USP42, USP45,
USP53, USP54, USP7, USP9X, USPL1, UTP11, UTP3, UTRN, VAMP4, VAMP8, VARS1, VARS2, VCPKMT, VDAC1, VEGFA, VGF, VIL1, VILL, VIP, VIPR1, VNN3P, VPS13A, VPS13C, VPS13D, VPS18,
VPS25, VPS28, VPS33A, VPS36, VPS37D, VPS51, VPS52, VPS72, VRK2, VRK3, VSIG10L, VSTM2A, VSTM2L, VSX1, VTA1, VTN, VTRNA1-1, VTRNA1-3, VWA5B2, VWA7, VWA8, VWA8-AS1, VWC2L, WARS2, WARS2-AS1,
WASHC2A, WBP1, WDFY1, WDR11, WDR11-DT, WDR13, WDR20, WDR24, WDR25, WDR31, WDR36, WDR37, WDR45B, WDR59, WDR70, WDR74, WDR77, WDR89, WDR90, WDSUB1, WEE2-AS1, WFDC3, WSB2, WSCD2, WTAP,
WWP2, XKR9, XPO6, XPOTP1, XRCC5, XTBD1, XXYLT1, XYLB, YAF2, YARS1, YBEY, YBX1P7, YIF1A, YIPF2, YJU2, YKT6, YLPM1, YME1L1, YPEL1, YTHDF2, YWHAZ, Y_RNA, Z82244.2, Z93241.1, Z93930.3,
Z97653.1, Z99572.1, ZAR1L, ZBBX, ZBTB20, ZBTB32, ZBTB34, ZBTB35, ZBTB38, ZBTB41, ZBTB44, ZBTB44-DT, ZC3H12A, ZC3HAV1, ZC3HC1, ZCCHC2, ZCCHC4, ZCRB1, ZDHHC1, ZDHHC8BP, ZER1, ZFAND2B, ZFAT, ZFHX3, ZFP30,
ZFP37, ZFP64, ZFP90, ZFR, ZFR2, ZFYVE27, ZFYVE28, ZHX1, ZHX1-C8orf76, ZIM2-AS1, ZKSCAN2, ZKSCAN3, ZKSCAN8, ZMAT2, ZMAT5, ZMPSTE24, ZMYM4, ZNF10, ZNF148, ZNF165, ZNF175, ZNF180, ZNF189, ZNF20, ZNF212,
ZNF217, ZNF221, ZNF224, ZNF23, ZNF234, ZNF248, ZNF256, ZNF26, ZNF268, ZNF271P, ZNF274, ZNF277, ZNF28, ZNF280D, ZNF284, ZNF286A, ZNF286B, ZNF3, ZNF321P, ZNF326, ZNF331, ZNF334, ZNF34, ZNF350, ZNF354A,
ZNF354B, ZNF367, ZNF385C, ZNF394, ZNF397, ZNF398, ZNF416, ZNF417, ZNF419, ZNF420, ZNF425, ZNF426, ZNF426-DT, ZNF432, ZNF436, ZNF436-AS1, ZNF438, ZNF440, ZNF451, ZNF461, ZNF468, ZNF473, ZNF484, ZNF490, ZNF491,
ZNF497, ZNF501, ZNF503, ZNF503-AS2, ZNF507, ZNF528, ZNF528-AS1, ZNF554, ZNF555, ZNF564, ZNF567, ZNF569, ZNF570, ZNF572, ZNF579, ZNF580, ZNF581, ZNF583, ZNF584, ZNF589, ZNF593, ZNF596, ZNF598, ZNF600, ZNF605,
ZNF609, ZNF620, ZNF629, ZNF644, ZNF649, ZNF688, ZNF696, ZNF697, ZNF706, ZNF747-DT, ZNF76, ZNF767P, ZNF768, ZNF775, ZNF780B, ZNF781, ZNF783, ZNF787, ZNF791, ZNF799, ZNF827, ZNF833P, ZNF843, ZNF862, ZNF878,
ZNF891, ZNRF1, ZNRF3, ZRANB3, ZSCAN16, ZSCAN16-AS1, ZSCAN22, ZSCAN25, ZSCAN30, ZSCAN9, ZSWIM1, ZSWIM7, ZUP1, ZWINT, ZZZ3
